Organism: Mus musculus
Source: Gene Ontology annotations
Aspect: molecular function
Evidence codes: IBA biological aspect of ancestor; IDA direct assay; IEA electronic annotation; IMP mutant phenotype; ISO sequence orthology; ISS sequence or structural similarity

Genes annotated directly (13):
- Rpusd2: enables, IEA; ISS; IBA; ISO
- Pus7: enables, IEA; ISS; ISS (part of mRNA pseudouridine synthesis; directly positively regulates mRNA splicing, via spliceosome; directly positively regulates mRNA 3'-end processing); IBA; 1 more
- Rpusd4: enables, IEA; IBA; ISO
- Rpusd1: enables, IEA; IBA
- Dkc1 (dyskeratosis congenita 1, dyskerin): enables, IEA; ISS; IBA; ISO
- Pusl1 (pseudouridylate synthase-like 1): enables, IEA
- Trub2: enables, IEA; ISS (part of tRNA modification; occurs in mitochondrion); IBA; ISO
- Pus1: enables, IDA PMID:11027153; IMP PMID:15327771; IMP PMID:27197761; IEA; 1 more
- Rpusd3: enables, IEA; IBA
- Trub1: enables, IEA; ISS; ISS (part of tRNA modification; occurs in nucleus); IBA; 1 more
- Pus10: enables, IEA; ISS (part of tRNA pseudouridine synthesis; occurs in cytoplasm); ISO
- Pus3: enables, IDA PMID:11027153; IEA; ISO
- Pus7l: enables, IEA; ISS; IBA; ISO

GO term: pseudouridine synthase activity
Catalysis of the reaction: a uridine in RNA = a pseudouridine in RNA. Conversion of uridine in an RNA molecule to pseudouridine by rotation of the C1'-N-1 glycosidic bond of uridine in RNA to a C1'-C5.
Identifier: GO:0009982
Parent terms: is a intramolecular transferase activity
Child terms with annotated genes: tRNA pseudouridine synthase activity (10); rRNA pseudouridine synthase activity (2)
